Organism: Xenopus laevis
Source: Gene Ontology annotations
Aspect: biological process
Evidence codes: IMP mutant phenotype

Genes annotated directly (1):
- rfx2.L (regulatory factor X2 L homeolog): acts upstream of or within, IMP PMID:24424412 | involved in, IMP PMID:24424412

Further genes annotated to more specific terms (1):
- zmynd10.L (zinc finger MYND-type containing 10 L homeolog)

GO term: regulation of motile cilium assembly
Any process that modulates the frequency, rate or extent of motile cilium assembly.
Identifier: GO:1905503
Parent terms: is a regulation of cilium assembly
Regulates: regulates motile cilium assembly
Child terms with annotated genes: positive regulation of motile cilium assembly (1)
